polymicrogyria
Rattus norvegicus, Rat Genome Database disease ontology annotations

A brain disease that is characterized by malformation of the developing brain characterized by abnormal cortical lamination and an unusual folding pattern of the cerebral cortex such that all or part of the brain surface is taken up by an excessive number of small folds (gyri).

Identifier: DOID:0080918
Synonyms: Cerebral Micropolygyria; Cerebral Micropolygyrias; Cerebral Polymicrogyria; Cerebral Polymicrogyrias; Micropolygyria; Micropolygyrias
Parent terms: is a Malformations of Cortical Development, Group III
Child terms with annotated genes: bilateral generalized polymicrogyria (1); complex cortical dysplasia with other brain malformations 14A (2); bilateral parasagittal parieto-occipital polymicrogyria (1); complex cortical dysplasia with other brain malformations 14B (7); Polymicrogyria with or without Vascular-Type Ehlers-Danlos Syndrome (1); FETAL AKINESIA, RESPIRATORY INSUFFICIENCY, MICROCEPHALY, POLYMICROGYRIA, AND DYSMORPHIC FACIES (1); Microcephaly, Short Stature, and Polymicrogyria with or without Seizures (1)
Evidence codes: ISO sequence orthology

Genes annotated directly (42):
- Acox1 (acyl-CoA oxidase 1): ISO from ClinVar PMID:25741868
- Adgrg1 (adhesion G protein-coupled receptor G1): ISO from ClinVar PMID:15044805
- Aldh7a1 (aldehyde dehydrogenase 7 family, member A1): ISO from ClinVar PMID:16491085
- Amer1 (APC membrane recruitment protein 1): ISO from ClinVar PMID:19079258
- Atp1a2 (ATPase Na+/K+ transporting subunit alpha 2): ISO from ClinVar PMID:16088919
- Ccnd2 (cyclin D2): ISO from ClinVar PMID:25741868
- Col11a1 (collagen type XI alpha 1 chain): ISO from ClinVar PMID:25741868
- Col4a2 (collagen type IV alpha 2 chain): ISO from ClinVar PMID:22209247
- Ctu2 (cytosolic thiouridylase subunit 2): ISO from ClinVar PMID:25741868
- Cwc27 (CWC27 spliceosome associated cyclophilin): ISO from ClinVar PMID:25741868
- Ddx3x (DEAD-box helicase 3, X-linked): ISO from ClinVar PMID:22722829
- Dync1h1 (dynein cytoplasmic 1 heavy chain 1): ISO from ClinVar PMID:25741868
- Ehmt1 (euchromatic histone lysine methyltransferase 1): ISO from ClinVar PMID:25741868
- Fgfr3 (fibroblast growth factor receptor 3): ISO from ClinVar PMID:10671061
- Fh (fumarate hydratase): ISO from ClinVar PMID:15663510
- Flna (filamin A): ISO from ClinVar PMID:16299064
- Hectd1 (HECT domain E3 ubiquitin protein ligase 1): ISO from ClinVar PMID:25741868
- Iqsec2 (IQ motif and Sec7 domain ArfGEF 2): ISO from ClinVar PMID:25741868
- Kdm5b (lysine demethylase 5B): ISO from ClinVar PMID:25741868
- Lama2 (laminin subunit alpha 2): ISO from ClinVar PMID:18700894
- Lama5 (laminin subunit alpha 5): ISO from ClinVar PMID:25741868
- Lamb1 (laminin subunit beta 1): ISO from ClinVar PMID:25741868
- Lingo4 (leucine rich repeat and Ig domain containing 4): ISO from ClinVar PMID:29706646
- Man2b1 (mannosidase, alpha, class 2B, member 1): ISO from ClinVar PMID:16199547
- Mecp2 (methyl CpG binding protein 2): ISO from ClinVar PMID:25741868
- Mtor (mechanistic target of rapamycin kinase): ISO from ClinVar PMID:25741868
- Nexmif (neurite extension and migration factor): ISO from ClinVar PMID:25741868
- Ofd1 (Ofd1 centriole and centriolar satellite protein): ISO from ClinVar PMID:25741868
- Pex5 (peroxisomal biogenesis factor 5): ISO from ClinVar PMID:25741868
- Pik3ca (phosphatidylinositol-4,5-bisphosphate 3-kinase, catalytic subunit alpha): ISO from ClinVar PMID:22729224
- Polr3a (RNA polymerase III subunit A): ISO from ClinVar PMID:25741868
- Ppp2r1a (protein phosphatase 2 scaffold subunit A alpha): ISO from ClinVar PMID:25741868
- Ptpn11 (protein tyrosine phosphatase, non-receptor type 11): ISO from ClinVar PMID:11992261
- Rasgrf1 (RAS protein-specific guanine nucleotide-releasing factor 1): ISO from ClinVar PMID:25741868
- Setd5 (SET domain containing 5): ISO from ClinVar PMID:32581362
- Slc2a1 (solute carrier family 2 member 1): ISO from ClinVar PMID:25741868
- Sptan1 (spectrin, alpha, non-erythrocytic 1): ISO from ClinVar PMID:25741868
- Tmem161b (transmembrane protein 161B): ISO from ClinVar PMID:25741868
- Tsc2 (TSC complex subunit 2): ISO from ClinVar PMID:25741868
- Tubb2b (tubulin, beta 2B class IIb): ISO from ClinVar PMID:25741868
- Tubb3 (tubulin, beta 3 class III): ISO from ClinVar PMID:25741868
- Wdr62 (WD repeat domain 62): ISO PMID:21834044; ISO from ClinVar PMID:25741868

Genes annotated directly: ISO from ClinVar (9):
Sptbn4, Abcc9, Borcs5, Igdcc4, Scn2a, Stxbp1, Basp1, Atad3a, Pdha1

Further genes annotated to more specific terms (9):
Col3a1, Ddx23, Dennd5a, Fig4, Nus1, Pi4ka, Rttn, Scn3a, Tuba1a
